Organism: Rattus norvegicus
Source: MSigDB C2, Enrichment Map gene sets
Note: members projected from human orthologs

Genes (11):
- Ccnb1 (cyclin B1)
- Ccnh (cyclin H)
- Cdc25a (cell division cycle 25A)
- Cdc25b (cell division cycle 25B)
- Cdc25c (cell division cycle 25C)
- Cdk1 (cyclin-dependent kinase 1)
- Cdk7 (cyclin-dependent kinase 7)
- Mnat1 (MNAT1 component of CDK activating kinase)
- Ptch1 (patched 1)
- Shh (sonic hedgehog signaling molecule)
- Xpo1 (exportin 1)

Pathway: BIOCARTA_PTC1_PATHWAY
